Organism: Rattus norvegicus
Source: Gene Ontology annotations
Aspect: biological process
Evidence codes: ISS sequence or structural similarity

Genes annotated directly (1):
- Rap2b (RAP2B, member of RAS oncogene family): involved in, ISS

Further genes annotated to more specific terms (3):
- Errfi1 (ERBB receptor feedback inhibitor 1)
- Zgpat (zinc finger CCCH-type and G-patch domain containing)
- Srcin1

GO term: regulation of protein tyrosine kinase activity
Any process that modulates the rate, frequency, or extent of protein tyrosine kinase activity.
Identifier: GO:0061097
Parent terms: is a regulation of protein kinase activity; is a regulation of peptidyl-tyrosine phosphorylation
Child terms with annotated genes: positive regulation of protein tyrosine kinase activity (1); negative regulation of protein tyrosine kinase activity (3)
